Organism: Homo sapiens
Source: miEAA, NPInter mature

microRNAs (42):
hsa-miR-103a-2-5p hsa-miR-1184 hsa-miR-125a-3p hsa-miR-125b-5p hsa-miR-1271-3p hsa-miR-1301-3p hsa-miR-149-3p hsa-miR-15b-5p hsa-miR-16-1-3p hsa-miR-182-3p hsa-miR-195-3p hsa-miR-199a-3p hsa-miR-199a-5p hsa-miR-199b-3p hsa-miR-199b-5p hsa-miR-223-3p hsa-miR-2355-5p hsa-miR-25-3p hsa-miR-3064-3p hsa-miR-30a-3p hsa-miR-30d-3p hsa-miR-30e-3p hsa-miR-3129-5p hsa-miR-3147 hsa-miR-3151-5p
hsa-miR-328-3p hsa-miR-331-3p hsa-miR-335-3p hsa-miR-424-5p hsa-miR-4265 hsa-miR-4296 hsa-miR-4305 hsa-miR-4319 hsa-miR-4322 hsa-miR-494-3p hsa-miR-497-3p hsa-miR-501-3p hsa-miR-503-3p hsa-miR-615-3p hsa-miR-6504-3p hsa-miR-942-5p hsa-miR-96-5p

microRNA set: MBD1
